# DMRTB1

Organism: Homo sapiens
Source: miEAA, miRTarBase mature

microRNAs (10):
hsa-miR-6756-3p hsa-miR-5580-3p hsa-miR-6734-3p hsa-miR-4714-3p hsa-miR-6749-3p hsa-miR-3667-3p hsa-miR-4691-5p hsa-miR-6792-3p hsa-miR-3146 hsa-miR-3162-3p
